Gene set: uterine-vulval cell(WBbt:0006790)
Species: Caenorhabditis elegans
Database: WormEnrichr library Anatomic Associations WormBase 2018
Set type: genes associated with an anatomical structure

Genes (33):
ags-3 cog-1 dcar-1 egl-38 flp-11 flp-22 gly-2 hid-1 hsp-43 ida-1 kcc-2 let-23 lev-8 lgc-55 lim-6 lin-11 mua-6 nck-1 nhr-40 nhr-60 nlp-7 nud-1 ocr-2 ocr-4 pnc-1
sek-1 smf-1 snt-1 tdc-1 unc-11 unc-31 unc-64 unc-73
